Transcription factor: ZNF701 (zinc finger protein 701)
Species: Homo sapiens
Database: ChEA3 tissue library, innate immunity
Content: genes co-expressed with the factor in samples of this tissue

Co-expressed genes (300):
RP11-429P3.2 RP11-242D8.2 SNX29P2 CTC-559E9.6 UBA52P6 ANKRD7 EIF4BP5 ZNF415P1 NEIL1 TAS2R50 AC004980.10 DEFB108B RP11-388G3.1 RP11-294C11.5 BRI3P1 RP11-662B19.1 IGHV1-18 SLC38A8 RP11-362I1.2 RP11-252A24.8 AC017035.2 BUD13P1 RP11-320P11.1 RP11-115M14.1 ACNATP
RP11-712B9.5 CH17-39B16.5 RP11-162I7.2 TRIM80P CTD-2290P7.1 UNGP3 RP11-727A23.8 OR5C1 UIMC1 ZNF300P1 RP11-68I18.2 IGLV2-14 ATP6V0CP3 RP11-78F17.3 AC114812.9 MED28P7 ZBED8L RP11-113A11.1 AC096921.2 RP11-732A19.1 HMGN2P19 AL022578.1 RP11-754I20.3 RP11-335F8.2 RPSAP12
UGT2B4 CCDC33 RP11-1H15.1 MSMP ZNF98 SLC13A4 CTD-2158P22.1 MRPS18AP1 RPL36AP26 GOLGA8G AC011933.2 RPS3P7 RP13-488H8.1 SLC25A1P5 LMO7DN HMGN2P20 ADH7 RPL21P129 LGALS9DP RPSAP21 RP11-266K4.1 SPDYE17 IGHV5-78 GOLGA8F CTD-2102P23.1
HNRNPA3P7 GTF2IP14 GCSAM CSNK1G2P1 TOMM20P4 OR10V3P CICP7 RP11-183G22.1 ST13P4 FRG1EP AP000281.1 C1orf141 RAD18 AC096582.9 RP11-7G12.1 PATL2 SMPD4P1 ALKAL2 RP11-98J23.2 CLCN3P1 CCT7P1 C14orf93 RP11-193E15.4 IGHV1-69 BMS1P22
SNTG2 AZGP1 AC073465.3 KLHL14 AC016142.1 AC104981.1 AL133335.1 HNRNPA3P15 RP11-218F4.2 ARIH2OS SLC25A24P1 RP11-796G6.1 RPS10P16 CH17-39B16.1 RPSAP39 IGLL5 GNGT1 RPS3AP39 AP000687.1 RP11-1094M14.8 ST13P6 NRL LYRM7 TCP11L2 TAS2R30
PRR5-ARHGAP8 FXYD7 CPLX4 BMS1P2 RAD51L3-RFFL MTND1P10 RP11-389O22.5 FAM90A2P RP11-536C10.12 ZNF141 RP1-217P22.2 RPS26P3 PIM2 SLC6A4 RP11-592N21.1 YTHDF2P1 ABCB4 USP44 RP11-638I8.1 CNGA3 BOLA2P2 FBLN7 CTC-308K20.3 MKRN9P TNS4
PSAPL1 PPIAL4C RPS18P6 AL137860.1 ZNF611 SUMO1P4 TTC16 MITD1 ZG16 ARHGAP24 RPL3P1 DNAAF6 ZNF350 ARMC8 PKIG BFSP2 EDC3 GRK7 TRPC3 PRELID2 MYO18A AC016582.2 RP11-146N23.1 RPSAP54 RP11-597D13.7
RAX2 C2CD4A AC109829.2 RGR SNED1 ZNF85 CXCR5 DNAI2 GFM2 IQCF3 CDC42P1 RP4-612B18.1 OR13I1P CYP2B7P PAX5 MRLN AACSP1 KIF19 RANBP17 PRRG2 MTRNR2L2 RP11-122G18.7 CNOT2 FAHD2B TECRL
ST13P19 AL354828.1 LHX6 CCL16 WASHC2EP RNF4 RPL7AP4 AC026248.1 AKNAD1 RWDD2B C10orf95 CDX2 GSTT4 SETP11 RP1-278E11.3 PATE2 GLYATL2 EEF1A1P42 ASB11 MFN1 GSDMC QSOX2 IGLC1 C1orf74 SPIN2A
RP11-804M7.1 IARS2P1 RPL7P1 CTD-2547L16.3 ZNF383 DCLRE1C RP1-296G17.3 PCDHA9 LRRD1 RP11-286N22.8 PLA2G6 ITGB3BP ZNF578 RP11-1109M24.13 NBPF2P AC015922.5 DGKE CENPQ NANOGNB FBXO27 RPUSD2 MARCHF3 RP3-340H11.2 SH3GL1P1 NDUFAF7
MTERF3 PGF GGNBP1 DNAJC19P5 HTR1D ELL3 RPL23AP57 DDX50P1 RIPK3 AC008686.1 SLC39A4 BTN3A1 RP11-407P2.1 RPS6P25 MTCYBP3 SEMA4D CCDC51 RPS4XP13 FANCG ACKR2 CCDC171 ENPP6 POLR1HASP SEC14L4 ZNF274
ERI1 TTC21B ERV3-1 ZNF385B RPL13AP6 VSIG1 IGLV2-23 ASB7 DPY19L2P3 ORC2 ZNF875 MBNL3 FAM30B QNG1 UPK1A GRAMD1C RP11-271K11.5 TMEM105 SLC15A1 FSD2 LAMB4 FRMD8 ALG11 SIM2 RP11-1264N5.1
